TP63 (tumor protein p63)
Homo sapiens, ChEA3 tissue library, cervix

Content: genes co-expressed with the factor in samples of this tissue

Co-expressed genes (300):
CDH3, AFAP1L2, CDC50B, SLFN13, BNC1, KDF1, EHF, EDARADD, GALNT3, IRF6, COL17A1, C1orf116, SERPINB7, P2RY2, MAJIN, ESRP1, PPP1R14C, BMAL2, PPP4R4, TACSTD2, ALCAM, RAB38, CRYBG1, ANXA8, LAMC2,
ITGB6, STEAP1B, ADGRF4, ZBED2, CGB8, HCG4, CAV2, APCDD1L, CYP24A1, EPCAM, CGB7, ALDH1A3, ARL4C, PTBP3, TMEM125, RP11-402P6.12, GOLT1A, PTPN1, ITGA6, S100A14, GALNT14, GINS1, GCNT1, SPINT2, OVOL2,
ASIC2, COL22A1, XDH, GPAT2, GPR87, RPS26P4, YWHAZ, INPP4B, FGFBP1, C14orf39, SLC2A9, TJP2, CDHR1, CAV1, F11R, ARB2BP, BLCAP, STEAP1, NTF4, BEX1, MYH16, MDFI, RSPO4, FLRT3, MTSS1,
ELAVL2, SOX15, EFNB2, RPSAP52, ANKRD20A10P, KLF7, TRNP1, TSPAN1, PNLIPRP3, RPL7AP28, S100A2, CTCFL, CDS1, F3, AD000091.3, DCBLD2, MYO1B, EMB, PLXNA2, PCNPP3, BNIP3P4, CDK15, EVA1A, CLDN7, NET1,
GABRA5, PTPRZ1, VSTM2L, IGF2BP2, ARSI, TGFA, GSTP1, KCNQ5, NPBWR1, CTNND1, CBLC, AC087762.1, SRC, CYP2J2, MBOAT2, EMP1, SERPINB5, TBX18, ETS1, CPNE4, ACTBL2, NRCAM, RP11-478C6.6, HSPE1P3, ARHGAP29,
ARF6, TMEM171, QRFPR, OR2W3, PDLIM1, ITCH, HTR7, B3GNT5, HMGN2P31, MATN3, CTSV, RAB22A, RGS20, LPAR3, ZNF732, INSYN2B, CST6, NHLRC1, SOX9, BEX2, TNFRSF6B, LAMA3, EFNB1, CAMK2N1, CNTNAP3P2,
KRT5, FAM3C2P, IGFBPL1, GJB2, LRRC8C, EPHB2, WIF1, GYG1P1, ZNF878, MRPL30P1, CDC42, PRNP, PPARD, PLPPR5, BCRP4, TSPAN16, SLITRK6, RP11-420K14.3, C18orf54, RP11-83M16.3, KRT6A, HMGA1P1, SH2D5, FDX1P1, MRGPRX3,
RIPPLY2, PFN2, SMC1B, C7orf57, GS1-44D20.1, ESX1, PTHLH, ANXA2, AL590763.16, HMGA2, ARHGEF35, BNIP3P17, SEC14L2, SERPINA5, SDR42E1, PAK2, PHYHIPL, PPIAP9, FLRT2, STK24P1, ZNF518B, FGF5, OCIAD2, JAG1, MOB3B,
KRT19P1, CXorf49, CXorf49B, CGB2, AC079776.4, LHX1, BTBD7, CD2AP, TFPI2, SFN, GCK, ATP11B, CDH1, FKBP1A, RMI1, NKX1-2, RBM46, GRHL2, FAM3C, DSC3, WNT7A, CLDN1, LAMB3, ANXA3, ADRB2,
RP11-85G20.2, RIPK4, GPR19, MICAL2, FHOD3, BMS1P15, MAP3K9, DLGAP5, FBXL21P, GYG1P3, FOXD1, ZNF560, SPCS3, NKX2-4, CTC-454I21.3, GJB3, STON2, KRTAP2-3, ACTG1P11, ACTG1P2, SEMA7A, FAM111A, PTPN20, VEGFC, NAA20,
AC005336.4, LNX2, GPR68, IL36G, SORCS3, INAVA, EEF1A1P27, LRATD1, ATP8B1, PRKCQ, PALM2AKAP2, IGKV1OR-2, GPR180, SHROOM2, BIK, GNA15, HSF2BP, CTSC, TUBAL3, UGCG, UAP1, FCF1, THBS1, CDC42EP5, ELK3,
PPP4R1, VAPB, NETO1, SMOC2, GPR39, ASAP2, ANKRD65, SELENOW, SYCP2, FUT8, HNRNPA1P26, KRT19, YWHAB, RP11-1070B7.2, KLRG2, HTR1B, MMP1, ADAM19, PSPC1P2, EEF1A1P1, CYGB, LL0XNC01-221F2.2, THBD, TMBIM1, ARMC10P1
